Curated Gene Ontology annotations of one organism
Evidence codes: ISS sequence or structural similarity

apical plasma membrane (cellular component, GO:0016324)
- ANXA1 (Annexin A1): located in, ISS

basolateral plasma membrane (cellular component, GO:0016323)
- ANXA1: located in, ISS

cytoplasm (cellular component, GO:0005737)
- ANXA1: located in, ISS

cytoplasmic vesicle membrane (cellular component, GO:0030659)
- ANXA1: located in, ISS

early endosome (cellular component, GO:0005769)
- ANXA1: located in, ISS

early endosome membrane (cellular component, GO:0031901)
- ANXA1: located in, ISS

endosome membrane (cellular component, GO:0010008)
- ANXA1: located in, ISS

extracellular exosome (cellular component, GO:0070062)
- ANXA1: located in, ISS

extracellular region (cellular component, GO:0005576)
- ANXA1: located in, ISS

lateral plasma membrane (cellular component, GO:0016328)
- ANXA1: located in, ISS

motile cilium (cellular component, GO:0031514)
- ANXA1: located in, ISS

nucleus (cellular component, GO:0005634)
- ANXA1: located in, ISS

plasma membrane (cellular component, GO:0005886)
- ANXA1: located in, ISS

calcium ion binding (molecular function, GO:0005509)
- ANXA1: enables, ISS

calcium-dependent phospholipid binding (molecular function, GO:0005544)
- ANXA1: enables, ISS

G protein-coupled receptor signaling pathway, coupled to cyclic nucleotide second messenger (biological process, GO:0007187)
- ANXA1: involved in, ISS

actin cytoskeleton organization (biological process, GO:0030036)
- ANXA1: involved in, ISS

cellular response to glucocorticoid stimulus (biological process, GO:0071385)
- ANXA1: involved in, ISS

granulocyte chemotaxis (biological process, GO:0071621)
- ANXA1: involved in, ISS

inflammatory response (biological process, GO:0006954)
- ANXA1: involved in, ISS

monocyte chemotaxis (biological process, GO:0002548)
- ANXA1: involved in, ISS

negative regulation of T-helper 2 cell differentiation (biological process, GO:0045629)
- ANXA1: involved in, ISS

negative regulation of exocytosis (biological process, GO:0045920)
- ANXA1: involved in, ISS

neutrophil activation (biological process, GO:0042119)
- ANXA1: involved in, ISS

phagocytosis (biological process, GO:0006909)
- ANXA1: involved in, ISS

positive regulation of T cell proliferation (biological process, GO:0042102)
- ANXA1: involved in, ISS

positive regulation of T-helper 1 cell differentiation (biological process, GO:0045627)
- ANXA1: involved in, ISS

positive regulation of interleukin-2 production (biological process, GO:0032743)
- ANXA1: involved in, ISS

positive regulation of wound healing (biological process, GO:0090303)
- ANXA1: involved in, ISS

regulation of cell shape (biological process, GO:0008360)
- ANXA1: involved in, ISS

regulation of hormone secretion (biological process, GO:0046883)
- ANXA1: involved in, ISS

regulation of inflammatory response (biological process, GO:0050727)
- ANXA1: involved in, ISS

regulation of interleukin-1 production (biological process, GO:0032652)
- ANXA1: involved in, ISS

regulation of leukocyte migration (biological process, GO:0002685)
- ANXA1: involved in, ISS

Organism: Rodentia sp.
